Organism: Homo sapiens
Source: DSigDB
Evidence: ChEMBL activity

Targets (5):
- CYP2C19 (cytochrome P450 family 2 subfamily C member 19)
- CYP2D6 (cytochrome P450 family 2 subfamily D member 6 (gene/pseudogene))
- CYP2C9 (cytochrome P450 family 2 subfamily C member 9)
- CYP1A2 (cytochrome P450 family 1 subfamily A member 2)
- CYP3A4 (cytochrome P450 family 3 subfamily A member 4)

Compound: iproniazid
